Organism: Homo sapiens
Source: Enrichr library GO Biological Process 2026
Set type: genes annotated to a Gene Ontology biological process
Resource: http://www.geneontology.org/

Genes (164):
ABR, AKAP13, ARAP1, ARF6, ARFGAP1, ARHGAP1, ARHGAP10, ARHGAP11A, ARHGAP11B, ARHGAP12, ARHGAP15, ARHGAP17, ARHGAP18, ARHGAP19, ARHGAP20, ARHGAP21, ARHGAP22, ARHGAP23, ARHGAP25, ARHGAP26, ARHGAP27, ARHGAP28, ARHGAP29, ARHGAP30, ARHGAP31,
ARHGAP32, ARHGAP35, ARHGAP39, ARHGAP4, ARHGAP40, ARHGAP44, ARHGAP45, ARHGAP5, ARHGAP6, ARHGAP8, ARHGAP9, ARHGDIA, ARHGDIB, ARHGEF1, ARHGEF10, ARHGEF10L, ARHGEF11, ARHGEF12, ARHGEF15, ARHGEF17, ARHGEF18, ARHGEF19, ARHGEF2, ARHGEF25, ARHGEF28,
ARHGEF3, ARHGEF4, ARHGEF40, ARHGEF5, ARHGEF9, BCR, CADM4, CD2AP, CGNL1, CHN1, CHN2, CSNK1E, CXCL13, CYRIB, DEF6, DENND1A, DENND3, DENND4A, DENND4B, DENND4C, DLC1, DNMBP, DOCK10, DOCK11, DOCK2,
DOCK3, DOCK6, DOCK7, DOCK8, DOCK9, ECT2, EPS8, EPS8L1, EPS8L2, EPS8L3, FAM13A, FAM13B, FGD1, FGD2, FGD3, FGD4, FGD5, FLCN, FOXM1, GABARAP, GIT1, GIT2, GMIP, GNA13, ITGAV,
ITSN1, KALRN, KANK1, KANK2, KBTBD6, KBTBD7, KIF14, MADD, MCF2, MCF2L, MYO9A, MYO9B, NET1, NGEF, NUP62, OBSCN, OGT, OPHN1, PDCD10, PKP4, PLEKHG1, PLEKHG3, PLEKHG4, PLEKHG4B, PLEKHG5,
PLEKHG6, PREX1, PREX2, RABL3, RACGAP1, RAF1, RALBP1, RALGPS1, RALGPS2, RASGRF1, RASGRF2, RDX, RELN, RHOD, RHOF, RHOU, SGSM3, SH3BP1, SLIT2, SPATA13, SQSTM1, SRC, SRGAP2, SRGAP3, STARD13,
STARD8, SWAP70, SYDE1, SYDE2, SYNPO2, TAGAP, TGM2, TIAM1, TIAM2, TRIO, VAV1, VAV2, VAV3, WNK1

Gene list: Regulation of Small GTPase Mediated Signal Transduction (GO:0051056)
